# KPNYN

Organism: Homo sapiens
Source: Harmonizome dataset CCLE Cell Line Gene Mutation Profiles
Set type: cell line
Association: gene-cell line associations by mutation of gene in cell line
Measurement: gene mutation by hybrid capture sequencing

Human neuroblastoma cell line. (BRENDA Tissue and Enzyme Source Ontology, BTO_0003546)

Genes (80):
- CDK11B (cyclin dependent kinase 11B)
- ETV1 (ETS variant transcription factor 1)
- ADAM28 (ADAM metallopeptidase domain 28)
- CUBN (cubilin)
- NFKB1 (nuclear factor kappa B subunit 1)
- FGFR3 (fibroblast growth factor receptor 3)
- ERC1 (ELKS/RAB6-interacting/CAST family member 1)
- TMEM123 (transmembrane protein 123)
- STK31 (serine/threonine kinase 31)
- TRPS1 (transcriptional repressor GATA binding 1)
- VEGFC (vascular endothelial growth factor C)
- UBR5 (ubiquitin protein ligase E3 component n-recognin 5)
- NIN (ninein)
- CTNNB1 (catenin beta 1)
- MYLK (myosin light chain kinase)
- SP140 (SP140 nuclear body protein)
- ULK2 (unc-51 like autophagy activating kinase 2)
- GRIA3 (glutamate ionotropic receptor AMPA type subunit 3)
- PAX3 (paired box 3)
- RIOK3 (RIO kinase 3)
- ROBO2 (roundabout guidance receptor 2)
- HNF1A (HNF1 homeobox A)
- MAP3K14 (mitogen-activated protein kinase kinase kinase 14)
- ILK (integrin linked kinase)
- SPTAN1 (spectrin alpha, non-erythrocytic 1)
- TP63 (tumor protein p63)
- CEP43 (centrosomal protein 43)
- FLI1 (Fli-1 proto-oncogene, ETS transcription factor)
- GPC3 (glypican 3)
- NR1H2 (nuclear receptor subfamily 1 group H member 2)
- NUAK2 (NUAK family kinase 2)
- NCOA3 (nuclear receptor coactivator 3)
- MAML3 (mastermind like transcriptional coactivator 3)
- MLLT3 (MLLT3 super elongation complex subunit)
- TTN (titin)
- PRKDC (protein kinase, DNA-activated, catalytic subunit)
- HDAC3 (histone deacetylase 3)
- NEK3 (NIMA related kinase 3)
- JUND (JunD proto-oncogene, AP-1 transcription factor subunit)
- CHIC2 (cysteine rich hydrophobic domain 2)
- PTK2 (protein tyrosine kinase 2)
- CDK5 (cyclin dependent kinase 5)
- ABL2 (ABL proto-oncogene 2, non-receptor tyrosine kinase)
- RPS6KL1 (ribosomal protein S6 kinase like 1)
- BIRC6 (baculoviral IAP repeat containing 6)
- ESR2 (estrogen receptor 2)
- ITGB1 (integrin subunit beta 1)
- MAP3K2 (mitogen-activated protein kinase kinase kinase 2)
- CDC42BPA (CDC42 binding protein kinase alpha)
- SEMA5B (semaphorin 5B)
- CYLD (CYLD lysine 63 deubiquitinase)
- CYP1A2 (cytochrome P450 family 1 subfamily A member 2)
- AURKC (aurora kinase C)
- CLTCL1 (clathrin heavy chain like 1)
- MAPKAPK3 (MAPK activated protein kinase 3)
- PGR (progesterone receptor)
- AKAP12 (A-kinase anchoring protein 12)
- AKAP6 (A-kinase anchoring protein 6)
- EGF (epidermal growth factor)
- ALS2 (alsin Rho guanine nucleotide exchange factor ALS2)
- TRPM6 (transient receptor potential cation channel subfamily M member 6)
- LGR5 (leucine rich repeat containing G protein-coupled receptor 5)
- ITPR2 (inositol 1,4,5-trisphosphate receptor type 2)
- NCAM1 (neural cell adhesion molecule 1)
- ROS1 (ROS proto-oncogene 1, receptor tyrosine kinase)
- LNX2 (ligand of numb-protein X 2)
- EIF3H (eukaryotic translation initiation factor 3 subunit H)
- NF1 (neurofibromin 1)
- ITGB4 (integrin subunit beta 4)
- CACNB2 (calcium voltage-gated channel auxiliary subunit beta 2)
- NPR1 (natriuretic peptide receptor 1)
- ARHGEF7 (Rho guanine nucleotide exchange factor 7)
- ALPK1 (alpha kinase 1)
- EPHA6 (EPH receptor A6)
- GUCY2C (guanylate cyclase 2C)
- TSC2 (TSC complex subunit 2)
- KLK7 (kallikrein related peptidase 7)
- ASPH (aspartate beta-hydroxylase)
- EWSR1 (EWS RNA binding protein 1)
- CASTOR3P (CASTOR family member 3, pseudogene)
